PISD
Homo sapiens, Harmonizome dataset Pathway Commons Protein-Protein Interactions

phosphatidylserine decarboxylase. Phosphatidylserine decarboxylases (PSDs; EC 4.1.1.65) catalyze the formation of phosphatidylethanolamine (PE) by decarboxylation of phosphatidylserine (PS). Type I PSDs, such as PISD, are targeted to the inner mitochondrial membrane by an N-terminal targeting sequence. PISD also contains a conserved LGST motif that functions as an autocatalytic cleavage site where the proenzyme is split into mature alpha and beta subunits (Schuiki and Daum, 2009 [PubMed 19165886]).[supplied by OMIM, Jul 2010] (NCBI Entrez Gene Database, 23761)

Link: http://www.ncbi.nlm.nih.gov/gene/23761
Set type: interacting protein
Association: protein-protein associations from low-throughput or high-throughput protein-protein interaction data
Measurement: association by data aggregation

Genes (5):
- BRCA1 (BRCA1 DNA repair associated)
- DAGLB (diacylglycerol lipase beta)
- DHX29 (DExH-box helicase 29)
- NEDD8 (NEDD8 ubiquitin like modifier)
- UBC (ubiquitin C)
